Transcription factor: ZNF572 (zinc finger protein 572)
Species: Homo sapiens
Database: ChEA3 tissue library, innate immunity
Content: genes co-expressed with the factor in samples of this tissue

Co-expressed genes (300):
RP1-151B14.9, RP11-54I5.1, KRTAP9-1, AC006366.3, RP11-536C10.20, RSL24D1P11, MAS1LP1, RP11-1079K10.1, RBMY2AP, RBMY2CP, RBMY2DP, ELOBP4, AC016561.1, GRXCR1, RP6-22P16.1, SAR1AP3, DEFB122, MTCO1P17, OR2K2, RP11-440D17.6, CTB-25J19.1, LDHAL6EP, AC105342.1, SPATA31D4, AP004289.1,
RBMY2BP, DPRX, RP11-216M21.4, CH507-210P18.3, SPATA31D1, KRT35, SLC9B1P4, CTD-2026G22.1, TMPRSS11GP, FRG2KP, ISCA1P2, CH17-13I23.1, COPS5P1, RPL7P56, SRP72P2, OR7E111P, RPL12P42, CFL1P6, GRAMD4P7, MTATP6P27, PGAM1P7, SIGLECL1, TCP11, NHP2P1, CTC-448F2.6,
GOLGA8VP, FOXD4L4, FREM3, RP11-390P2.2, DSG4, CHCHD2P9, RTP1, ANKRD18CP, RPS3AP34, RP11-404K5.2, RPSAP14, SCML2P2, CILP, RP11-266L9.6, NBPF7P, SMCO1, CNTNAP3P5, ALG1L6P, RP11-294C11.2, RP11-403I13.4, PGAM2, ATP12A, RP11-350E12.5, TPTE, DCDC2B,
R3HDML, ANGPTL3, RP11-23J9.6, DNAJA1P5, SLC5A11, LETM1P2, TCF3P1, RP11-766F14.2, KRTAP5-11, RNF17, RP11-697E2.7, SDCBPP1, HSPB9, TLK2P1, ZNF214, SHBG, NOC2LP2, DNAJC19P5, BFSP2, PPP1R26P1, LRRC71, NEMP2, RP11-1109M24.13, TMPRSS15, HIGD1B,
NOC2LP1, CALCB, AMY2A, TLL1, RP1-261D10.1, RBMY2FP, WASHC2FP, HNRNPA3P11, QRSL1, FAM30B, HCG9P5, RP11-532L16.1, IL9RP3, RP11-526D8.7, GTPBP3, SEPTIN7P1, FAM110C, RPS26P28, RP3-454G6.2, RP11-467J12.2, CDC7, PPIL2, GOLGA6L7, CATSPERT, SETP11,
OTOGL, AC079807.3, SOWAHA, NDUFB5P1, L3MBTL2, NT5M, PAX6, XXCOS-LUCA11.5, RPL7P15, AGAP4, TYR, PTPRQ, TAS2R30, PABIR1, SPATA31D3, RP11-212D19.4, LY6G6E, CFAP47, TMEM179, DDHD1, RP11-12J10.3, BEND4, INTS7, RP11-694I15.7, ARHGEF35,
RP4-800G7.2, RPL13AP6, TRAF5, PABPC4L, GRK7, ZNF500, MCHR2, ARGFXP1, DOK7, MSTO2P, ANKRD18B, PA2G4P4, STAP1, RP11-462D18.2, UPP2, BRAP, PDE6C, FRG2C, RPUSD2, RP11-163E9.2, SSX3, RP11-318C24.1, GLIPR1L1, AC093162.5, RPL21P134,
CLP1, DEDD, EHD3, IMMP2L, RP11-401E5.2, TCP11L2, DGCR5, RP11-89K11.1, KLKB1, RBAK, ZNF345, WBP2NL, SLC26A7, ZPR1P1, STN1, DNM1P46, CYLC2, KRT19P2, PLA2G10, CWF19L2, RP11-242D8.2, OMA1, HDHD3, FRG1EP, GRAP,
RP11-495P10.10, INSL4, FUNDC2P4, INPP5E, RPS4XP5, PIK3IP1, PPOX, MKRN9P, RP11-64C12.3, VPS36, MAGIX, TMPRSS2, SLC39A5, HEPHL1, ANKRD34C, RP11-78H18.2, RP11-383G10.3, DNAH6, RP11-266I3.1, VILL, C20orf96, NANOGP1, TRDN, UBTFL8, RP11-430L17.1,
RP11-142C4.5, SCN5A, PHOSPHO2, GRAMD1C, AP000281.1, C1orf141, RP11-362F19.2, AP000687.1, PYROXD1, KAT14, SAPCD1, FAHD2CP, CTD-2501B8.1, HCG27, TNFSF11, ASB11, LRRD1, BTN3A1, PIH1D2, PCDHB13, POLR2M, HTR1D, GPAA1P2, ZBTB20, LAMB4,
TMX2, GLYATL1P1, PCK1, GNGT1, TADA1, FAM30C, RP11-231P20.6, SNED1, CEP44, AGA, AL596220.1, CDHR2, CTD-2299E8.1, NBEAP1, FAM86C2P, CALML4, WWC3, NCKIPSD, MIOX, RSPO3, DORIP1, MTRNR2L2, PARP15, RUNDC1, XX-CR54.1,
RP11-128B16.5, WDR45, PVRIG, PRR27, ACP7, RP11-462B18.1, AL022397.1, MAEL, OR13I1P, CCDC154, INTS9, FLRT1, OXGR1, HPS3, RECQL5, AL022067.1, PAX1, AOC4P, NFRKB, PMM1, RBM14, RPSAP12, TCERG1L, IGHVII-44-3, UNC45A
